Organism: Homo sapiens
Source: Enrichr library ARCHS4 TFs Coexp
Set type: genes whose expression correlates most with the named gene across public RNA-seq samples
Resource: http://amp.pharm.mssm.edu/archs4

Genes (299):
RP11-270M14.1, OPA3, NOVA2, CTC-281F24.3, HELB, TLCD2, NRDE2, PTGR2, NUGGC, C17orf75, ZNF519, ZNF665, ATXN2, P2RX5-TAX1BP3, CFAP221, KB-1980E6.2, ZKSCAN3, HERC2P8, FOXP1, PCBD2, GSTO2, DDX25, GTF2IP7, GPR155, CMB9-22P13.1,
NCR1, CFAP92, SLC30A2, ZNF286B, RP11-153M7.3, CCDC38, RP11-44D5.1, MRPS17P1, ABCA9, ZNF814, CFAP97D1, RP11-10O17.1, AP4S1, AC073065.3, CCDC30, MDM4, RP11-819M15.1, CNKSR3, ZNF716, CHAF1B, SPECC1, AC008132.13, HMGB1P39, NMNAT1, ONECUT3,
SAR1A, ZNF506, ZNF713, RP11-809N15.3, RP11-820K3.3, ADAMTS4, KPNA5, AC016712.1, HERC2P5, PDZD7, ZNF835, XKR9, MRLN, ASB3, DISP2, LLPH, ATP1A4, ZNF774, PKD1L2, TMEM192, PCDHA4, ZDHHC15, RP1-34L19.1, ZNF570, CFAP69,
CCDC150, OLAH, ZNF829, TCEANC2, ZNF793, SLC36A2, OTOA, ZNF445, GEMIN6, ZNF850, BNIP3P28, FOXL2NB, ZNF345, HYKK, PGBD4, FAAP24, TAF1L, TMEM213, LRRC49, ASPA, PPP5D1P, ODF2L, RP11-646I6.3, REV3L, LRP2BP,
RP11-113D6.10, DPYSL2, CCNB3P1, CYSLTR1, ZNF397, SLC35E3, OLA1P3, CA5A, RP11-229P13.2, LYRM4, TRIML2, AFG2A, MINAR2, ORC4, TSLIG3C, TRIM73, CTD-2521M24.4, CEP41, LINC03042, AP1S3, TOGARAM2, ZNF568, PDE4C, ZNF554, RBBP5,
GPR82, HTN1, RPS6KA5, MYT1L, GS1-124K5.2, ZNF788P, LRRC57, ZNF26, RP11-15G8.1, WDR17, RP11-570L14.1, RP11-346I3.2, PCDHGA8, C2orf81, N4BP2L2, C4orf36, SCRG1, YIPF4, PCDHA9, RGPD5, RSKR, OPHN1, RP1-296G17.3, C2orf92, SLC25A16,
PEX26, ADAM29, HINFP, ZNF347, RP11-484L7.2, GLB1L3, CEP97, AC005752.10, TTC28, FAHD2P1, AP006285.1, ZNF567, TMEM116, SOX4, DDX50P1, RP11-286N22.8, ZNF8, HCAR1, ZNF99, ZBTB8B, ZNF791, F2RL3, ZBTB3, RP11-358L22.2, RP11-153I24.5,
GPR157, RAD51D, RPAP2, ALG11, ZNF382, CEACAM22P, MARCKSL1P2, SBF2, RP11-74M13.4, KCTD19, ZNF527, RP11-2I17.1, CTB-134H23.3, ZNF766, MAS1, SLC60A2, AKAP9, DOCK8-AS1, ZNF431, SLC14A2, AC156455.2, PTCHD1, RP11-307A17.2, FAM177A1, PCDHB13,
KIF6, TSPAN10, EFCAB11, POU5F2, ZNF562, GTF2IRD2, ZBTB25, DNAJC24, PRSS27, TCAF2, RP11-617J18.1, ZNF674, MCF2L2, RP5-1000K24.2, YWHAQP5, ZNF556, KCNG4, ZC3H8, CHRNA7, ZNF37BP, MGAT4C, PCDHGA6, KIR3DX1, GTF2H5, SEPTIN14,
CYB5R5, CATSPER2, CRYBB2P1, MPLKIP, RP11-628J14.1, FAM221A, FTO, ZNF969P, CNEP1R1, NPAP1, DRC8, PCDHA10, AL353898.1, OR7D2, RP4-701O16.5, METTL2B, PAAF1, ZNF419, EXOSC6, SMAD2, SOX6, TMEM145, PIAS2, ZNF283, LDHAL6CP,
ASB18, ZNF658, ETNK1, XPNPEP3, SYT5, ZNF37A, FAM161A, ZNF583, AP006285.2, SLC9A4, ABCB9, DMAC2L, LINC02210, SPRYD4, RNFT2, LRRTM4, GALR1, SPATA6L, RILPL1, ZNF726, SGK3, LYRM1, IZUMO2, NPFFR1, C1orf167,
ZNF383, RO60, DPY19L1P1, ZNG1C, RPAIN, C5AR2, ALG14, MOGAT3, ZNF70, CCDC122, AGO3, DYNAP, SMIM8, MORN3, ZNF891, PDCD6IPP2, RP11-111M22.2, REDIC1, ZNF566, FBXL20, SUZ12P1, MPV17L, AL354828.2, WASHC2EP

Set: ZNF234 human tf ARCHS4 coexpression
